Organism: Mus musculus
Source: miEAA, miRPathDB GO Molecular function mature

microRNAs (1):
mmu-miR-3964

microRNA set: syntaxin binding
